interhyoideus
Danio rerio, Alliance of Genome Resources curated wild-type expression

Is a ventral paired hyoid muscle that has attachment sites on the basihyal and the posterior end of the ceratohyals and functions in jaw opening.

Identifier: ZFA:0007051
Synonyms: interhyal; ventral interhyoidei; ventral interhyoideus
Parent terms: is a hyoid muscle
Aspect: zebrafish anatomy

Genes expressed here (14):
- mylpfa (myosin light chain, phosphorylatable, fast skeletal muscle a): (Larval:Protruding-mouth, RNA in situ) PMID:21147088
- myod1 (myogenic differentiation 1): (Larval:Protruding-mouth, RNA in situ) PMID:26042028; (Hatching:Long-pec, RNA in situ) PMID:10934026
- smyhc2 (slow myosin heavy chain 2): (Larval:Protruding-mouth, RNA in situ) PMID:33958316
- hspb8 (heat shock protein family B (small) member 8): (Hatching:Long-pec, RNA in situ) PMID:18161059
- hspb1 (heat shock protein family B (small) member 1): (Larval:Day 4, immunohistochemistry) PMID:23313812; (Hatching:Long-pec, RNA in situ) PMID:18161059
- myha (myosin, heavy chain a): (Larval:Protruding-mouth, RNA in situ) PMID:24523292; (Hatching:Pec-fin, RNA in situ) PMID:24523292
- myhz2 (myosin, heavy polypeptide 2, fast muscle specific): (Larval:Protruding-mouth, RNA in situ) PMID:24523292; (Hatching:Pec-fin, RNA in situ) PMID:24523292
- tnni1b (troponin I type 1b (skeletal, slow)): (Larval:Protruding-mouth, RNA in situ) PMID:19602390; (Larval:Day 4, RNA in situ) PMID:19602390
- tnni4b.2 (troponin I4b, tandem duplicate 2): (Larval:Protruding-mouth, RNA in situ) PMID:19602390; (Larval:Day 4, RNA in situ) PMID:19602390
- ttn.2 (titin, tandem duplicate 2): (Larval:Protruding-mouth, RNA in situ) PMID:12397114
- actn1 (actinin, alpha 1): (Larval:Day 5, RNA in situ) PMID:22253474
- mdga2a (MAM domain containing glycosylphosphatidylinositol anchor 2a): (Larval:Protruding-mouth, immunohistochemistry) PMID:25572423
- myl2a (myosin, light chain 2a, regulatory, cardiac, slow): (Larval:Protruding-mouth, RNA in situ) PMID:29738878
- msc (musculin (activated B-cell factor-1)): (Larval:Protruding-mouth, RNA in situ) PMID:21347725
